Therapeutic Target Database, successful target

Drugs by highest clinical status
Approved: L-Tryptophan (binder)
Phase 3: BMS-986205 (inhibitor); INCB24360 (inhibitor); Avastin+/-Tarceva (inhibitor)
Phase 2/3: NLG8189 (inhibitor)
Phase 1: KHK2455 (inhibitor); LY3381916 (inhibitor); PF-06840003 (inhibitor); NLG802 (inhibitor); MK-7162; DN1406131; HTI-1090
Patented: Sulfonamide derivative 6 (inhibitor); Monofluorine derivative 1 (antagonist); PMID29473428-Compound-39 (antagonist); PMID29473428-Compound-50 (inhibitor); Aryl 1,2-diamine derivative 1 (inhibitor); PMID29473428-Compound-6; Monoaryl-1,2-diamine derivative 1 (inhibitor); Imidazoleisoindoles derivative 1 (inhibitor); PMID29473428-Compound-22 (inhibitor); Monoaryl-1,2-diamine derivative 3 (modulator); PMID29473428-Compound-48 (inhibitor); Hydoxyamidine derivative 1 (inhibitor); Hydroxy amidine derivative 2 (inhibitor); Five-membered heteroaromatic compound 1 (inhibitor); Hydroxy amidine derivative 1 (inhibitor); Sulfonamide derivative 8 (inhibitor); Indazole derivative 2; Sulfamic acid ester derivative 1 (inhibitor); PMID29473428-Compound-43 (inhibitor); PMID29473428-Compound-16; PMID29473428-Compound-59 (inhibitor); PMID29473428-Compound-4; PMID29473428-Compound-58 (inhibitor); PMID29473428-Compound-53 (inhibitor); Imidazoleisoindoles derivative 2 (inhibitor); Benzimidazole and imadazopyridine carboximidamide compound 2 (inhibitor); Biphenyl derivative 3 (inhibitor); Pyridine derivative 1 (inhibitor); Cyclohexyl-ethyl-substituted diaza and triaza-tricyclic compound 1 (antagonist); Hexahydro quinoline derivative 1 (inhibitor); PMID29473428-Compound-15 (inhibitor); Monoaryl-1,2-diamine derivative 4 (modulator); Sulfamoylamide derivative 1 (inhibitor); PMID29473428-Compound-52 (inhibitor); Monoaryl-1,2-diamine derivative 2 (inhibitor); PMID29473428-Compound-71 (inhibitor); Cyclic hydroxamate derivative 1 (inhibitor); PMID29473428-Compound-34 (inhibitor); Thieno[2,3-c]pyridine derivative 1 (inhibitor); Azetidine derivative 5 (inhibitor); PMID29473428-Compound-29 (inhibitor); PMID29473428-Compound-60 (inhibitor); PMID29473428-Compound-11; Biphenyl derivative 2 (inhibitor); PMID29473428-Compound-14 (inhibitor); PMID29473428-Compound-10; Amide derivative 2 (inhibitor); Pyridino tricyclic compound 1 (inhibitor); PMID29473428-Compound-47 (inhibitor); Biphenyl derivative 1 (inhibitor); PMID29473428-Compound-21 (inhibitor); Benzimidazole and imadazopyridine carboximidamide compound 1 (inhibitor); Acyl piperidine derivative 1 (inhibitor); Pyrrolo[1,2-c]pyrazole derivative 1 (inhibitor); Sulfonamide derivative 7 (inhibitor); Imidazo[1,5-a]pyridine derivative 2 (inhibitor); PMID29473428-Compound-33 (inhibitor); Biphenyl 1,2-diamine derivative 1 (modulator); Five-membered heteroaromatic compound 2 (inhibitor); PMID29473428-Compound-70 (inhibitor)
Patented: Indazole derivative 4; Carbamide derivative 13 (inhibitor); Five-membered heteroaromatic compound 3 (inhibitor); PMID29473428-Compound-41 (antagonist); Imidazo isoindole derivative 1 (inhibitor); PMID29473428-Compound-17; PMID29473428-Compound-72 (inhibitor); Aryl sulphoxide imine derivative 1 (inhibitor); PMID29473428-Compound-54 (inhibitor); PMID29473428-Compound-80 (inhibitor); Imidazo[1,5-a]pyridine derivative 1 (inhibitor); 2,3-diamino-benzo[b]thiophene derivative 3 (inhibitor); PMID29473428-Compound-76 (inhibitor); Indazole derivative 3; 2,3-diamino-benzo[b]thiophene derivative 4 (inhibitor); PMID27172114-Compound-30 (inhibitor); 2,3-diamino-benzo[b]thiophene derivative 2 (inhibitor); 2,3-diamino-benzo[b]thiophene derivative 8 (inhibitor); 2,3-diamino-benzo[b]thiophene derivative 7 (inhibitor); 2,3-diamino-benzo[b]thiophene derivative 6 (inhibitor); 2,3-diamino-benzo[b]thiophene derivative 5 (inhibitor); 2,3-diamino-benzo[b]thiophene derivative 1 (inhibitor)
Preclinical: 1-methyl-L-tryptophan (inhibitor); RG70099; EPL-1410
Investigative: 2-(1H-Imidazol-4-yl)benzene-1,3-diol (inhibitor); BENZENEMETHANETHIOL (inhibitor); 4-(Benzylamino)-1-naphthol (inhibitor); 4-(2-Hydroxyethoxy)-1-naphthol (inhibitor); 5-(isopropylamino)quinolin-8-ol (inhibitor); amg-1 (inhibitor); S-(2-Chlorobenzyl)isothiourea hydrochloride (inhibitor); S-(4-Fluorobenzyl)isothiourea hydrochloride (inhibitor); 4-phenylthiazole-2-thiol (inhibitor); 4-(ethylamino)naphthalen-1-ol (inhibitor); S-Benzyl-brassinin (inhibitor); S-(4-Bromobenzyl)isothiourea hydrobromide (inhibitor); S-(4-Cyanobenzyl)isothiourea hydrobromide (inhibitor); 2-methoxy-1,4-naphthoquinone (inhibitor); S-(4-Ethylbenzyl)isothiourea hydrochloride (inhibitor); S-(4-Methylbenzyl)isothiourea hydrochloride (inhibitor); BLV-0801 (inhibitor); N-[2-(Indol-3-yl)ethyl]-S-benzyl-dithiocarbamate (inhibitor); 4-(2-(diethylamino)ethylamino)-1-naphthol (inhibitor); S-(3-Chlorobenzyl)isothiourea hydrochloride (inhibitor); ANNULIN B (inhibitor); EXIGUAMINE B (inhibitor); 4-(Pent-3-ylamino)-1-naphthol (inhibitor); 4-(propylamino)naphthalen-1-ol (inhibitor); 4-Methoxybenzenemethanethiol (inhibitor); 4-aminonaphthalen-1-ol (inhibitor); 2,2-dimethyl-2H-benzo[g]chromene-5,10-dione (inhibitor); Naphthalene-1,4-diol (inhibitor); 2,3-dihydrobenzo[d]thiazole-2-thiol (inhibitor); S-(2,4-Dichlorobenzyl)isothiourea hydrobromide (inhibitor); 4-Chlorobenzenemethanethiol (inhibitor); 4-(Cyclohexylamino)-1-naphthol (inhibitor); ANNULIN C (inhibitor); ANNULIN A (inhibitor); Seco-exiguamine (inhibitor); 3-(1H-Imidazol-4-yl)benzenethiol (inhibitor); 3-(4H-Imidazol-4-yl)benzenethiol (inhibitor); 4-(methylamino)naphthalen-1-ol (inhibitor); 2,3-dichloro-1,4-naphthoquinone (inhibitor); tryptanthrin (inhibitor); 4-Phenylimidazole (inhibitor); GARVEATIN A (inhibitor); 4-Methylbenzenemethanethiol (inhibitor); 2-HYDROXYGARVIN A (inhibitor); Exiguamine A (inhibitor); 4-(tert-butylamino)naphthalen-1-ol (inhibitor); 2-hydroxygarveatin E (inhibitor); 2-(1H-Imidazol-4-yl)phenol (inhibitor); 5-phenyl-1H-1,2,3-triazole (inhibitor); S-(4-Chlorobenzyl)isothiourea hydrochloride (inhibitor); S-(3,4-Dichlorobenzyl)isothiourea hydrochloride (inhibitor); Garveatin E (inhibitor); 2-Chlorobenzenemethanethiol (inhibitor); 4-Fluorobenzenemethanethiol (inhibitor); S-(4-Methoxybenzyl)isothiourea hydrochloride (inhibitor); 4-(Isopropylamino)-1-naphthol (inhibitor); 2,4-Dichlorobenzenemethanethiol (inhibitor); 1H-indole-4,7-dione (inhibitor); 4-(1H-1,2,3-triazol-5-yl)pyridine (inhibitor); 5-aminoquinolin-8-ol (inhibitor)
Investigative: S-(4-Nitrobenzyl)isothiourea hydrochloride (inhibitor); Garveatin C (inhibitor); 4-amino-1,2,5-oxadiazole-3-carboximidamide (inhibitor); 3,4-Dichlorobenzenemethanethiol (inhibitor); PMID24099220C5i (inhibitor); 4-methoxynaphthalen-1-amine (inhibitor); 1,4-Naphthoquinone (inhibitor); 1,2-NAPHTHOQUINONE (inhibitor)

Function: Involved in the peripheral immune tolerance, contributing to maintain homeostasis by preventing autoimmunity or immunopathology that would result from uncontrolled and overreacting immune responses. Tryptophan shortage inhibits T lymphocytes division and accumulation of tryptophan catabolites induces T-cell apoptosis and differentiation of regulatory T-cells. Acts as a suppressor of anti-tumor immunity. Limits the growth of intracellular pathogens by depriving tryptophan. Protects the fetus from maternal immune rejection. Catalyzes the first and rate limiting step of the catabolism of the essential amino acid tryptophan along the kynurenine pathway.
EC number: EC 1.13.11.52
Class: Oxygenase
Synonyms: Indoleamine-pyrrole 2,3-dioxygenase; INDO; IDO-1; IDO
Gene: IDO1
Target: Indoleamine 2,3-dioxygenase 1 (IDO1)
